OXSR1 (oxidative stress responsive kinase 1)
Homo sapiens, PTMsigDB

Category: kinase substrate sites from in vitro kinase-to-phosphosite screens

Substrates and sites (7):
- ACTB (actin beta): S365
- MCM4 (minichromosome maintenance complex component 4): T859
- NPM1 (nucleophosmin 1): S43
- NUCB1 (nucleobindin 1): T148
- NUP98 (nucleoporin 98 and 96 precursor): T687
- OXSR1 (oxidative stress responsive kinase 1): S355; S359; S339; T331
- SCAMP2 (secretory carrier membrane protein 2): T109
